Deafness X-linked DFN3
Homo sapiens, Enrichr library Rare Diseases AutoRIF ARCHS4 Predictions

Set type: genes associated with a disease
Resource: https://amp.pharm.mssm.edu/geneshot/

Genes (200):
ABAT, ABI2, AC079248.1, AC079753.4, ADAMTS7, ADGRF2P, ADGRL1, ADGRL2, AFDN, AGAP1, AHDC1, AIF1L, ANKRD13B, APBB2, ARHGAP21, ARHGAP35, ARL10, ARNT2, ARVCF, ATP1A2, ATP1B2, AUTS2, B4GALNT4, BORCS8, BRSK2,
BTBD19, C14orf132, CACNG7, CADM4, CARD10, CBY2, CDC42BPB, CDH4, CELSR2, CKB, CNTFR, CORO2B, CSMD1, CSNK1E, CSPG5, CTNND2, CTXN1, DAB2IP, DBN1, DCHS1, DCLK1, DCLK2, DDR1, DMWD, DOCK7,
DPYSL3, DPYSL4, DPYSL5, DTX4, EDNRB, EFS, EPN2, FABP7, FAM168A, FAM171A2, FAM181B, FAM27E3, FAM9A, FBXL7, FGFBP3, FGFR1, FLRT2, FNDC4, FOXG1, FRMD4A, FZD3, FZD9, GAREM2, GLI3, GOLGA2P9,
GOLGA6L6, GPM6B, GPRC5B, GRM2, GTF2IP1, HES1, HEY1, HLA-V, HMX1, HOXB8, HSP90AA1, ID4, IGSF9, ILDR2, IRF2BPL, IRX2, IRX6, ITSN1, JAM2, JAM3, JUN, KAZN, KCND3, KCNJ6, KDELR1,
KIF1B, LIPG, LRIG1, LRRC4C, LRRN1, LSAMP, MAGI1, MAP2, MARCKSL1, MARK4, MEGF8, MEIS3, MEX3B, MEX3D, MIR9-1HG, MN1, MPDZ, MROH7, MTCL2, MYO10, NCAM1, NCAN, NDUFV3, NEDD4L, NES,
NEUROD2, NLGN2, NPAS3, NR2F1, NRARP, NTRK2, NUPR1, PALM, PCGF2, PHLDB1, PIPSL, PLEKHG5, PLXNB1, POU3F2, POU3F3, PPIAL4G, PPP2CB, PRR36, PRXL2A, PTCH1, PTMS, PTN, PTPRD, PTPRS, PTPRZ1,
QKI, RAB12, RFX4, RGMA, RND2, RNFT2, RP11-38O23.4, RP11-578F21.4, RP11-814E24.1, RTL6, SALL1, SALL3, SASH1, SBK1, SCN1A, SCRG1, SCRN1, SDC3, SDK1, SEMA5B, SEPTIN11, SEPTIN3, SH3PXD2B, SHC2, SLC1A3,
SLITRK5, SMO, SOX1, SOX21, SOX9, SPAG9, SRGAP3, STOX2, SYT11, TARM1, TEAD2, TSPAN11, TSPAN18, TTYH1, TYRO3, VANGL2, WASF3, WSCD1, ZCCHC24, ZNF219, ZNF358, ZNF423, ZNF462, ZNF532, ZNF585B
